Organism: Homo sapiens
Source: Human Phenotype Ontology gene annotations

Genes with this phenotype in their diseases (2):
- COG1 (component of oligomeric golgi complex 1): COG1-congenital disorder of glycosylation (OMIM:611209, 1/2); COG1-CDG (ORPHA:263508, frequent)
- SNRPB (small nuclear ribonucleoprotein polypeptides B and B1): Cerebrocostomandibular syndrome (ORPHA:1393, very frequent); cerebrocostomandibular syndrome (OMIM:117650, 10/15)

Phenotype: Posterior rib gap
Radiolucent focal defect of the posterior portion of a rib shaft. The 'gaps' may lead to flail chest.
Identifier: HP:0030282
Synonyms: Dorsal rib defect
Parent terms: is a Rib gap
